ZDHHC11B (Homo sapiens): relations recorded in curated interaction databases

ZDHHC11B interacts with SLX4IP (BioGRID) [PMID 31495888].